microRNA set: NONMMUG021211
Species: Mus musculus
Database: miEAA, NPInter mature

microRNAs (5):
mmu-miR-127-3p, mmu-miR-217-5p, mmu-miR-377-3p, mmu-miR-6361, mmu-miR-6410
